# histone decrotonylase activity, NAD-dependent

Organism: Homo sapiens
Source: Gene Ontology annotations
Aspect: molecular function
Evidence codes: IDA direct assay

Catalysis of the reaction: H2O + N6-(2E)-butenoyl-L-lysyl-[histone] + NAD+ = 2''-O-(2E)-but-2-enoyl-ADP-D-ribose + L-lysyl-[histone] + nicotinamide.

Genes annotated directly (1):
- SIRT1 (sirtuin 1): enables, IDA PMID:28497810

Identifier: GO:0160012
Synonyms: NAD-dependent histone decrotonylase activity
Parent terms: is a histone decrotonylase activity; is a NAD-dependent protein decrotonylase activity
